Leutinizing-hormone-releasing hormone (GNRH1)
Therapeutic Target Database, successful target

Gene: GNRH1
Synonyms: Progonadoliberin-1; Progonadoliberin I; LHRH; GRH; GNRH
Class: Gonadotropin-releasing hormone
Function: Stimulates the secretion of gonadotropins; it stimulates the secretion of both luteinizing and follicle-stimulating hormones.

Drugs by highest clinical status
Approved: Goserelin (activator); Leuprolide (activator)
Phase 2/3: NAL-GLU
Phase 2: CG201 (modulator)
Discontinued in Phase 2: Norelin (inhibitor)
Discontinued in Phase 1: TAK-810 (inhibitor)
Investigative: Anti-GnRH Spiegelmer (inhibitor)
